Organism: Gallus gallus
Source: miRDB v6.0
Method: targets predicted by MirTarget, scored from 50 to 100; a score above 80 is most likely real

Predicted targets, score 80 to 90 (64):
CACNA1B TMEM117 KLC1 PIGL BMP2K TUBGCP2 MPPED1 BMPR2 MBNL3 KIF18A CNIH3 SNTG1 DNAJB4 FAM180A SARAF SAR1A CDKN1B HOPX EGLN1 STC1 PWWP2A STAG2 PUDP EFCC1 CD44
LOC107051846 SYNJ2BP RPRD1A ELOVL7 NOBOX RAB35 TWF1 FAM53A GRM1 CCSAP SRF ATP5G3 ENOPH1 CACNA2D3 LOC121106448 LYSMD2 SHFM1 SLC35F1 PTPN1 CD7 ZBTB41 MGLL PPP1R3A SEMA3D PITPNM2
CLDN20 IQSEC1 NEMP2 HPDL DACH1 PHF3 PM20D1 MND1 CHN2 HAPLN1 EMB LARP4B RAP1B EPC2

Predicted targets, score 90 to 100 (16):
- DYRK2 (dual specificity tyrosine phosphorylation regulated kinase 2)
- MSRB3 (methionine sulfoxide reductase B3)
- BICD1 (BICD cargo adaptor 1)
- TOB1 (transducer of ERBB2, 1)
- HES5B (hes family bHLH transcription factor 5B)
- PCNX1 (pecanex 1)
- FOXN2 (forkhead box N2)
- DUSP7 (dual specificity phosphatase 7)
- KANSL1L (KAT8 regulatory NSL complex subunit 1 like)
- KMT5A (lysine methyltransferase 5A)
- JMJD1C (jumonji domain containing 1C)
- PAK3 (p21 (RAC1) activated kinase 3)
- SGMS2 (sphingomyelin synthase 2)
- TMEFF1 (transmembrane protein with EGF-like and two follistatin-like domains 1)
- POSTN (periostin)
- ARNTL (aryl hydrocarbon receptor nuclear translocator like)

Transcript models since retired from RefSeq, score 80 or more (56):
XM_003642990, XM_003642995, XM_004935297, XM_004935478, XM_004940455, XM_004940702, XM_015275602, XM_015275618, XM_015276108, XM_015276109, XM_015277237, XM_015278073, XM_015278245, XM_015278246, XM_015278247, XM_015278248, XM_015278249, XM_015278253, XM_015278254, XM_015278255, XM_015280597, XM_015281985, XM_015282003, XM_015282141, XM_015284535,
XM_015284847, XM_015284848, XM_015284849, XM_015284850, XM_015284851, XM_015284853, XM_015286166, XM_015286167, XM_015286168, XM_015286330, XM_015286331, XM_015286333, XM_015286335, XM_015286512, XM_015286513, XM_015288100, XM_015288961, XM_015289410, XM_015289573, XM_015292281, XM_015292286, XM_015292292, XM_015292502, XM_015295121, XM_015295122,
XM_015295850, XM_015296332, XM_015301090, XM_417224, XM_420249, XM_420402

microRNA: gga-miR-302b-5p
